Gene list: nebulin
Species: Homo sapiens
Database: Harmonizome dataset GeneRIF Biological Term Annotations
Set type: biological term
Association: gene-biological term associations from literature-supported statements describing functions of genes
Measurement: association by literature curation

Genes (7):
- DES (desmin)
- XIRP1 (xin actin binding repeat containing 1)
- MYPN (myopalladin)
- SVIL (supervillin)
- NEB (nebulin)
- NEBL (nebulette)
- TTN (titin)
